# NFYA (nuclear transcription factor Y subunit alpha) (part 7 of 9)

Organism: Homo sapiens
Source: GTRD 20.06
Method: at least one ChIP-seq meta-cluster of the factor in the promoter, -1000 to +100 bp from the transcription start site

Bound genes, continued:
USH1G, PDXP, LRIG2, AC009065.6, LOC124904613, MTMR10, MTCH1, HCG27, ENSG00000239985, MIR4479, HMGCS1, FBL, SMG5, SPAG16, ENSG00000242440, THBS3-AS1, RNU6-503P, IRX4, ELOA, NCAPG, A1BG, LEKR1, SPESP1, ZKSCAN8, TMEM41B,
ENSG00000176659, MCL1, CLPTM1L, ENSG00000229068, MIR6754, LOC105377603, USP11, AP3B1, ENSG00000277227, NUCB2, NACAD, MMS22L, ACER1, SAR1A, LINC01978, ALDH2, CLEC4C, GPR26, SPATA19, ENSG00000228709, RGL2, SNX2, NME3, ENSG00000251435, MAN1B1-DT,
ZNF852, AC112721.2, PRH1, ENSG00000277511, FP565171.1, PPM1G, ENSG00000260624, CCDC106, ENSG00000214743, LINC03014, NKX2-8, AC005618.1, ZNF544, CRLF3, ENSG00000218676, MIR4466, ENSG00000241907, PSMB8, LINC01565, SEC24D, ENSG00000249410, DNAJB6, LOC105372969, AC067930.1, SPRED3,
ENSG00000260281, SNORD58B, ST20-MTHFS, SEC22B, EPDR1, TNFAIP1, AP4S1, TM7SF3, ENSG00000276530, SLF1, BRD2, KEL, H2AC15, RLN3, AC015813.4, ENSG00000276771, ZDHHC5, SNHG19, LEP, SHMT2, ENSG00000223398, TAMM41, HNRNPMP2, ENSG00000250030, LINC01607,
RIC1, AFF4, GSTZ1, GPR63, GTF2A1-AS1, ENSG00000231770, RPS28, PAK1IP1, HAUS7, H2BC13, MIR1302-3, MFAP4, NLRC3, ENSG00000004866, H2BC16P, ZNF215, ERC2, AC000035.1, KITLG, HSPA6, ENSG00000250309, ZC3H15, TRAPPC1, PRDM11, RINL,
AKAP11, LINC02470, IGHJ4, ENSG00000267336, FHIT, KCNH1, GLRA3, SAMD12, RNA5SP74, AL513314.1, ENSG00000230289, CNDP1, ALG3, SUMO3, ECI2, RSKR, ENSG00000233691, SOX21, DCTN5, AL445074.1, AC003102.1, AC011676.4, EPCIP-AS1, ENSG00000253299, AL162386.2,
ENSG00000233928, ENSG00000276675, TRGV7, TMEM97, CIB3, U2SURP-AS1, ENSG00000267268, LMNB1, PAGR1, B4GALNT2, LINC01231, PABPC1, UBR1, ANKLE1, NUCLEOLIN, AKAP12, PLPBP, ABCC13, BCL2L12, GLP1R, MZB1, PLAAT2, ZBTB9, ENSG00000214106, LOC729998,
S100PBP, TMEM114, PLAAT5, AGFG2, ADGRG1, HLA-DRB1, ENSG00000260668, ATP5PD, PRTG, ENSG00000177738, LINC02179, ENSG00000268750, NCK2, NR4A3, IARS2, LRP3, ZNF100, SLC52A1, AC005486.1, ENSG00000224764, CISH, ORC4, LCN9, GRB10, CCT6P1,
AL122125.1, ZCCHC7, ST8SIA2, LRRC3, NDFIP2, ZBTB5, SDHAF1, ENSG00000261427, ADSS1, PYGO2, ENSG00000279014, MIR185, PALS2, C2CD4C, LOC105374328, ASS1P7, IL6ST-DT, STXBP4, THAP4, SULF1, MAP4K3, ENSG00000267166, ONECUT3, RPL3L, ENSG00000169084,
CT66, AL360012.1, ZNF18, DCUN1D2, AC103724.3, DPF3, DACT3, EIF1AX, ENSG00000251209, TMED2, TMEM126A, NCMAP, ENSG00000149557, ENSG00000179082, ENSG00000271335, FBXO30, COL14A1, BRPF1, RPSAP17, PTPRF, SAE1, ADGRA3P1, FAUP4, ZNF417, EPHA7,
PTPRK, PELI3, FAM237B, COL16A1, ENSG00000280269, SRPK2P1, ENSG00000146521, RPL35A, TBCK, CTCFL, SLC25A40, CCDC112, RNU6-1, RAD23B, ZFC3H1, ENSG00000238268, ENSG00000226767, RAP2C-AS1, ARID5B, RPS6KA5, ADGRA1, RNU6-9, SCO1, AL031670.1, VTRNA1-1,
TMEM106A, KDSR-DT, LOC124905258, RPL23AP82, RABGGTA, CHRNE, ANKRD23, NME7, ARK2C, ZNF324B, LTAP1, MLLT6, GDI1, SGCE, C11orf71, ICA1L, CEBPD, ENSG00000253320, GAL3ST2, MID2, MAP3K15, PRKD3-DT, ENSG00000273677, EPHA5, NPTXR,
ENSG00000279489, AC127496.2, TMEM191A, ENSG00000179038, EXOSC1, MTHFR, REL, CREBRF, GUCY1A2, DND1, PTGIR, CCP110, ENSG00000271002, PTCHD1, AC069213.1, RTKN2, ENSG00000271784, OR10Y1P, AL023806.1, AL008628.1, AC011815.2, RNA5SP131, LZTS2, MYCN, PLCD3,
HK2, KIF3C, AL031714.1, MYLK2, DERA, ECRG4, RAB26, GPR143, LRRK1, AL357033.3, ENSG00000251550, APLP2, TPST1, PAK5, SMAD6, ENSG00000226659, NBEA, MARCHF2, RPL7P25, ENSG00000215388, AC025154.1, TAGAP, RHOD, RBM33-DT, ZNHIT1,
PRDM12, JPX, ENSG00000279982, USH1C, STMN4, EML5, CNIH2, KRT79, VPS37D, STK11, ENSG00000224172, CTNNA1, EOLA1, TP63, FNDC3B, NPHS1, TAF1D, PWWP3A, RNU6-1013P, ENSG00000214111, LINC02125, ENSG00000237753, PNRC1-DT, AL645941.1, ITGA2B,
SOX9-AS1, MAPKAPK5-AS1, TLDC2, LCN15, AC064805.1, ENPP5, ENSG00000214900, PNPLA5, ENSG00000271707, PERP, TCFL5, ZNRF1, MAPKBP1, AC090630.1, SH3TC1, ENSG00000272967, FOXJ2, H3Y1, GBX1, ENSG00000272721, KRABD1, CDKAL1, RN7SL2, ENSG00000236567, ECT2,
CTSB, AL033504.1, RPL21P87, LOC105372705, CTAGE11P, ENSG00000255585, LINC02404, PSRC1, ZFPM1-AS1, MT1B, FUT8, ERGIC2, FLVCR1, ZNF561-AS1, LINC02965, TOP1MT, SLCO5A1, MICA, OR6P1, AP000640.1, MIR3609, SYCP2, CD22, ENSG00000259288, ECI2-DT,
CYMP, ANKRD42, R3HDML-AS1, MTDH, TP53BP2, ZNF274, ENSG00000214210, PGLYRP2, TPSG1, SMS, ATG5, ZNF322, CD59, ENSG00000232909, LRRD1, ZC3H10, CHRNA5, CX3CL1, OSR2, AL049646.1, EXOSC8, RBM41, MSC, DICER1-AS1, ENSG00000236437,
PIN1P1, EIF2AK3-DT, LINC00845, ZNF765, ZBTB12, TRAV32, NPM3, ZNF235, PRDM4, MIIP, PLPP2, ENSG00000228252, TRAPPC6B, BHMT2, CDK16, WDR48, WFDC3, ATP5MF-PTCD1, JUP, RBM26-AS1, ENSG00000166848, ENSG00000279901, RABAC1, H3C13, ENSG00000267002,
RNA5SP478, ENSG00000260170, ENSG00000217120, DNAJC12, SPC24, RPS15P7, TAX1BP3, AC006238.1, CSPG5, HNRNPA0, LMO3, RNU6-230P, KAT2B, FAM135A, CYP11B1, MICAL1, MIR203A, GAPVD1, TBCEL, SLC39A13, ZIC3, SMC4, C1orf122, S1PR5, CFAP184-OT1,
ADPGK, ENSG00000273189, CD9, ENSG00000230910, TMX2-CTNND1, PSTPIP1, GPS2, SGSH, CFAP206, LINC00173, DHX36, CHD2, TGFBR1, SNX12, IRGM, AL451085.1, LRRC58, CSF3, TOB1, SAMTOR, SERPINE2, STK38L, ENSG00000283411, YBEY, RBM26,
AC024560.1, OXLD1, OLMALINC, SLC35A4, PGAM4, APP, LRRC23, ENSG00000215006, WSCD1, SRGAP2C, DLG1, LRTM2, TRIQK, BBS4, ANAPC5, NR2C1, CENPA, GSC2, ENSG00000270839, LOC124906712, LOC124900470, LIMD1, SPSB1, RHOQ, CLDN15,
FRMD4B, S100A13, DNAJB12, ENSG00000225511, SH3RF2, CD109, TLR10, SLC7A11-AS1, ZFP14, NCOA4, ZNF98, PCMTD2, ENSG00000225675, RNU1-76P, RREB1, RPP25, CMAHP, ENSG00000183929, TICAM1, VPS37A, ENSG00000176912, VWF, TWSG1, ENSG00000279360, PSMB2,
WDR62, DRC7, GRIN2B, SLC26A10P, DISP2, ATXN8OS, CRB1, RPS17, RPL18A, MPG, DHX32, MEX3C, SPNS3, PPIL4, ENSG00000237234, ALDH1A2, ENSG00000279394, H2BC2P, LOC124907725, VMAC, GS1-204I12.4, ALG10B, RAVER1, PPP1R3B-AS1, AC123912.4,
STRAP, ENSG00000248015, ENSG00000258101, LBR, AC005381.1, FLT4, OXSR1, CINP, VTA1, ALDH7A1, ITM2C, ABLIM2, SH2D6, GPR180, ENSG00000237758, HNRNPDL, RNU2-37P, AC245164.1, ENSG00000230769, CPEB1-AS1, AL158071.4, RTEL1, SNTA1, SLC1A2, SYDE2,
ENSG00000141858, H2AC11, FBXO34, ISG15, ENSG00000226419, CNOT2, GLIS3, WNT2B, IKZF4, ZNF527, RNA5SP481, LINC02070, CTTN, AC064807.3, EFNA3, SCARNA16, PSTPIP2, HLA-A, ZBTB25, CABLES2, ENSG00000253618, AC055811.3, USP21, MFSD11, TJP1,
SNRPA1-DT, AL645608.7, DMAC2L, CASP5, ENSG00000278966, MTUS1, ENSG00000270394, AP005273.1, TNFSF12-TNFSF13, RCC1L, PTPN4, SIRPD, AC091212.1, LINC02870, ZNF175, CYB5R1, MIR4716, EPS15, CXCL6, RSL24D1, SCN5A, ERG28, NEK11, ADAM30, TGFBI,
HAS1, ENSG00000216775, PDYN-AS1, SALL4P3, ZBTB47, ENSG00000272455, ANKRD49, KRTAP5-11, ARL3, THSD4, MRAP, LMLN, RENBP, ADAM3A, AC121761.2, IFT122, ENSG00000231920, LOC124904769, PPP1R15B, ENSG00000260005, RFPL2, RGPD3, ATP6AP1-DT, CNPY4, RPS2P46,
EBAG9, KPNA5, PLCXD1, FRMD3-AS1, GLRA1, AAGAB, AC026202.3, FAM20C, ODAD4, AC005746.2, DRG1, CAP1, ENSG00000266865, HOXC10, ENSG00000270876, RCAN1, LRIG2-DT, AL354936.1, TM2D1, ENSG00000241532, DBT, CDKN2AIP, TNFRSF9, MTERF3, LOC124900558,
ENSG00000231827, NOXO1, RNA5-8SP6, DTX1, MRPL48, DUSP1, ZNF146, SGK1, AC019131.1, MAIP1, CENPM, ENSG00000223751, ENSG00000253606, MIR3127, ENSG00000258569, OXSM, AC009127.1, DRAXIN, NUDT16L2P, PLSCR1, ENSG00000250634, BAX, SHISA9, AC025442.1, OLR1,
ENSG00000250770, DNAJC3, SH2D3C, KRTAP4-6, ENSG00000271698, BTK, SALL1, MIR130AHG, SNRNP70, ENSG00000254547, MAGEB2, FAM133B, IGKV2D-18, NSMF, RPA2, AC034102.3, JOSD2, IMPDH2, ERICH6, PRCD, MYO9A, BMAL2, H3C12, NR4A2, HGS,
SNORD13P3, DMXL2, ARID4A, APAF1, ENSG00000279447, ENSG00000230415, AC005625.1, PROSER2-AS1, ENSG00000241112, ASPHD2, PIM3, ENSG00000268723, RNF125, LINC01210, ENSG00000254692, AC011815.1, ENSG00000268870, SLC33A1, KLRG1, ENSG00000255642, ENSG00000263934, PROCR, KLK4, FMNL3, NEUID,
MIR27A, SLC3A2, IGFN1, LINC01902, SP140, ENSG00000267178, AC106875.2, SAP30-DT, KCTD15, DNASE1, PGGHG, AC011498.6, AC104411.1, ODF4, AC010618.2, PGM1, ARID1B, AP001160.3, PROKR1, LIMS2, RAB11FIP2, LOC100652758, NEDD4L, CNR2, SF1,
CRTC3-AS1, AC015795.1, RNF123, ANKRD13C-DT, PIGQ, RYR2, TRUB1, ENSG00000254509, ZNF700, FBLN5, IGFBP7-AS1, TSPO, ITIH4, MYG1, CD247, BLOC1S4, ASPM, SIKE1, SS18L2, SLC20A2, TSPEAR, ENSG00000272741, TIAM1, SMIM12, UTP4,
ESRRA, DCPH1, FHIP2B, NAGS, AC079336.1, PIK3R3, AL513327.1, C19orf33, LINC01056, PRDM10-DT, ELAPOR2, AC093117.1, FAM187A, THOC5, LINC01255, H2AC6, DDX6, H4C2, ENSG00000283010, BARHL2, ENSG00000253218, INSRR, SUGT1-DT, MAEL, ENSG00000216324,
ENSG00000267322, NKD2, BLVRB, LPAR1, RIMS2, PMF1-BGLAP, LRRC9, LACTB2-AS1, RNA5SP498, CMTM2, ENSG00000267112, LACTB2, MINDY3, GDF7, PEX6, IRAK1BP1, GNLY, CRBN, RN7SL134P, TOMM7, ENSG00000237920, LINC03095, GALM, CLK3, RPL23A,
MIR762, NCOA3, STIL, ENSG00000263293, ENSG00000251131, GTF2H1, ZNF804A, HLA-DPA1, WNT10B, AC092468.1, CEP20, CHRNA3, PELATON, FANCL, HSPA1L, RNA5SP528, NUDT1, HAUS3, EML1, TMLHE, GTF2H4, PPP1R15A, ENSG00000231584, UTS2B, CCDC47,
SLC35F2, RGMB-AS1, ENSG00000249673, HPN, FGF3, RAB3D, DTWD1P1, PTPRA, GP6, LINC03100, DHODH, UBAP2L, SLC25A28, POT1, LIG1, ARHGAP42, KBTBD7, ENSG00000272146, BTG2-DT, PAMR1, ZNF543, PRR4, SNX25, MTPN, ESS2,
SLC4A1, CSF2, ARHGEF4-AS1, NAA38, ABHD16B, NDUFA10, DUSP16, EMC10, SEL1L2, AL590730.1, NOTCH4, ENSG00000232354, HOXC9, SLC6A18, RPS12P28, ENSG00000274381, MYOM1, QTRT2, STX6, SYNGAP1, NFIB, METRNL, PRTN3, SGO1, CDK20,
C10orf67-AS1, CCDC191, FAM219A, LIAT1, CDK7, AC145207.2, ANKRD11, SELENOOLP, ROR2, Z82244.2, ZNF649-AS1, LMO1, ZNF623, PPIG, SNORD96A, ENSG00000250385, HMGN5, DEPTOR, USP53, MAMLD1, ENPP3, ENSG00000229785, NDUFV2, SOS2, C2orf48,
TANGO6, THG1L, MIR148B, ENSG00000230155, IL17RE, ZNF808, B3GNT5, CNGB1, GALP, RAD1, ADSL, ENSG00000249149, ENSG00000269243, TCF7, CD81, TEP1, CPT1C, NTF3, TMEM132A, CIAO2A, ENSG00000260924, SLC4A1AP, CDON, ENSG00000276538, EMG1,
ITPRID2, SUZ12, C1orf54, ENSG00000216621, AC005379.1, ENSG00000279520, DSCR10, LINC02569, RPS14P6, SLC9A8, ZNF486, MILIP, SLC35E2B, CCS, PICK1, LINC01414, ENSG00000233720, LCP1, HIF1A, ZNF774, SCARF1, IP6K2, FRAS1, RNU6-582P, CC2D2A,
AC080078.1, CCDC77, AC022182.1, CDK5RAP3, ENSG00000229805, ERLN, ZZEF1, QTGAL, CCDC88B, ZNF107, DHX34, DSCC1, PTK2B, DNAJB2, MGP, ENSG00000234535, CFAP97D2, ENSG00000214045, LOC124904072, ENSG00000272502, NDUFC2, CEP290, AC005082.1, IFITM3, ENSG00000264920,
LMNB1-DT, SLAIN2, RNA5SP357, LINC01716, DNAJC27-AS1, LINC00487, COPS9, ZNF667, C1RL-AS1, ENSG00000272523, SNCAIP, INPP4B, AC092143.2, MIR4641, ACSF3, USP46, LOC100287808, AL136301.1, LINC00254, RRAGC-DT, TOM1, ENSG00000259984, SMARCAD1, LLPH, CCR10,
ZNF354A, HMGCLL1, LINC00685, LINC00667, ENSG00000260483, MTFR1, PABPN1, XBP1, ENSG00000205360, LINC02213, HSF4, C11orf58, APOLD1, ZNF615, ENSG00000267676, AP005264.1, NQO2, SGTB, RC3H2, ENSG00000258658, APBA3, CREM, ENSG00000261220, AC110285.5, COL11A2,
KCNC3, AL138895.1, LOXL2, MTNR1B, AC021818.1, COTL1, SAMD4A, IFT57, ADGRG6, MYO1G, ENSG00000262728, ZNF821, LRRC40, PAPSS2, AARD, SNCB, LTBP4, D2HGDH, ENSG00000263307, TPD52L2, MAGI3, RNASEK, AC010894.3, IL34, LOC124900449,
ABCB10, MIR1-1HG, ENSG00000224466, ENSG00000262831, ELF3, MIR4449, ENSG00000258128, AC002368.1, FHL1P1, ENSG00000219784, PCBP3, TRIM41, LHX6, DHRS4, OR6K3, PSMC5, FUNDC1, AP000842.1, DIXDC1, NPPC, ENSG00000251535, ZNF30, NGEF, PGAM5, ZNF460-AS1,
LINC00670, PRCP, CCNP, TTI2, NQO1-DT, AIRN, GMEB2, ENSG00000215023, SLC35G1, PSIP1, LOC105375303, AL357078.1, MIR4777, ENSG00000224149, CDIN1, PDLIM4, ENSG00000228348, SH3YL1, CABLES1, CCDC63, ALOX15, ASPSCR1, TCEAL8, MIR4281, ATM,
ZNF205, AL354811.1, ZNF71, ENSG00000283590, FAM181A, BLTP1, WARS2, TRBJ2-3, RPS3, CCDC88A, ZNF835, RNF114, CPEB2-DT, NDUFAF2, SIRPB1, RTL6, CIMIP6, UBE3D, GBP5, PAICS, CDCA2, AC007327.2, MEG3, ENSG00000233328, NEMF,
OTOP3, RAPGEF4-AS1, NSMCE1-DT, SYTL3, CDKL2, JMJD7-PLA2G4B, RPS15A, MIR145, CCDC28A, USP3, RPL3, HDAC10, AGAP1, DNAAF11, THEMIS2, RBX1, CFAP46, ENSG00000257155, NRAV, NKTR, ENSG00000231471, MYPOP, GNS, ENSG00000276431, ENSG00000255513,
DNAH14, GPR161, PLAT, MIR3659HG, STRIP1, TVP23B, CCN3, ENSG00000260479, AC018731.1, STC1, AC116616.1, KCTD20, AC104506.1, CYTH3, LRP11-AS1, ARHGDIB, RNF146, HAS3, PTPRG, SMCR8, ABCG4, CFAP58-DT, MRPL47, THBD, TBC1D14,
DENR, CCDC92B, EIF3M, AL591222.1, WDCP, ENPP2, BPNT2, ETV1, C9orf72, ENSG00000274322, PARPBP, AC007637.1, SNX11, AC012615.2, PITHD1, ZEB2, LRRC73, ENSG00000234627, LAP3, SRCIN1, SNRNP40, LAGE3, RN7SKP276, PEG10, HNRNPR,
TMEM232, AL137856.1, DEF8, SLC16A13, ATP8A2, SPMIP8, ENSG00000259354, UBE2V1P6, PDE7B-AS1, ME3, ZNF32, PRR13, NKX6-3, TBKBP1, UPK3B, GSDMD, NUDT22, POC1B-GALNT4, PCID2, ENSG00000230400, ELN, ENSG00000278333, PUSL1, MKLN1, ARHGAP17,
DPP10-AS1, ICMT, TESC, SMIM10L2A, ENSG00000279346, ENSG00000258759, ZFTA, RORC, ENSG00000233155, ENSG00000229237, MIR5787, GSS, GJD2, PTPN23, TBCA, ENSG00000276141, CAPNS1, ACAA1, ENSG00000213204, TSKS, AVPR1B-DT, TULP4, AC017116.1, CENPI, ENSG00000214189,
ENSG00000271200, EFR3B, ENSG00000272969, AC116366.1, RPL36P12, DUS1L, CACNG8, MIR3180-4, PLPP1, PKD1P6, TMEM267, CGGBP1, DPCD, NUP50, SPPL2B, RNU1-105P, PRPS2, PPP1CB, PARVB, TAP2, IQCH, FOXD3-AS1, C11orf52, TRADD, RPS11,
RGS19, RARB, TCEANC, FOXF2, OCRL, MIR4522, SEMA4B, TYMS, LUC7L2, CAMP, ZNHIT3, NACC1, LINC01547, LINC00454, GRN, SEMA4F, PCCB, ENSG00000275585, FOXP3, HMOX1, AC013436.1, RPL27, FST, PPM1A, SNED1,
NECAB2, DUSP8, ENSG00000283332, PIGO-AS1, ERLIN1, STK17B, FZD8, MIR647, TAPT1-AS1, AC006435.1, ZBTB44-DT, GPX1, ENSG00000217801, ENSG00000239614, CANT1, RPL36P20, AL133346.1, DUSP13B, CCDC90B, AC133550.3, SEMA3F, ATP2A1-AS1, RN7SL508P, RGS6, ROR1-AS1,
PPM1L, RNA5SP146, AC008543.5, SLC5A4-AS1, ZNF546, APOL3, NR4A1AS, WDR76, ENSG00000239207, INKA2-AS1, AC079336.4, ENSG00000242960, ENSG00000279748, NRDE2, NPC1L1, CCDC42, ENSG00000269179, TH2LCRR, GRPEL1, CIBAR1, PMFBP1, SGTA, GPHRB, ARHGAP27P1-BPTFP1-KPNA2P3, CNGA1,
ZSCAN30, NSDHL, SIM1, UTP3, GPR146, PIGUP1, RN7SKP116, RNU6ATAC2P, LAMA3, RPS20P20, ATG4C, REEP2, NOTUM, WASHC2C, VCP, RNU6-378P, LINC02265, ENSG00000235079, AC245884.8, IL15RA, SOCS5, NDUFB9, CCDC116, ENSG00000227706, NPRL2,
LOC117779438, LOC100128362, ENSG00000206145, EPB41L4B, SEPTIN4-AS1, IQUB, ADAM10, CD101-AS1, ENSG00000267422, ZNF268, BLOC1S1, AL353633.1, AC131235.3, SLC71A3P, ANP32BP1, NPB, TRIOBP, AC021087.4, DCUN1D5, AL360182.2, SARM1, CIDECP1, SLC2A9, LINC01010, SYNE2,
PAH, H1-3, BRCC3P1, APCDD1, BCAN-AS2, EFNB2, IKZF2, LINC02286, SCARB1, C1GALT1P3, ENSG00000218226, FAM185A, AGO4, SERTAD1, PILRA, ZNF350, WRAP73, ENSG00000250613, TCAF1, PHKB, AP001437.1, TRIM29, ENSG00000250344, GORAB, VWC2,
ENSG00000255159, FAAP100, ABLIM3, AP5Z1, RNU6-697P, WBP2, ITGA7, ENSG00000254427, XRRA1, HTD2, ENSG00000278773, FGF8, CTDSP1, LEF1-AS1, RSRC1, ENSG00000271113, SLC13A5, SLC4A3, TNNI2, LAMA2, KRT18P61, AC243585.2, PCED1B-AS1, LINC02430, LBHD1,
CNNM4, ZNF428, AC027779.1, ENSG00000232249, IFIT2, ENSG00000231304, ENSG00000266441, IRS2, TMEM106B, ENSG00000225530, NUFIP2, ENSG00000226425, BTG3, TDRD5, SPATS2, TRA2A, RTP3, ENSG00000253186, NUB1, HTR3A, PDCL3, LINC03126, HEYL, TTC17, LOC105379109,
LONP1, BRCA2, CNPPD1, U2SURP, NUDCD1, LOC124904039, ENSG00000230530, RAB5IF, TTLL1, CST2, TMEM123, TRBV4-1, SLFNL1, ZNF532, MCTS2, LINC02325, ENSG00000274269, ZNF491, ANKRD28, ENSG00000269181, MVB12A, IBTK, MED11, CHIT1, ENSG00000244753,
SNORA73B, GIPC1, ENSG00000224620, ZNF761, IQCH-AS1, RPL18P2, FNDC4, HEATR1, PRRX1, ERP44, EVX1, AP001107.4, SFRP4, MIS18BP1, CMTR1, RNF215, EDA, ACSL6, JMJD7, PRPF8, RNU7-30P, CHMP6, ECI1, ENSG00000250159, RNF145,
CTRL, FLG2, ARRB2, SRP54, ADH5P3, C8orf34-AS1, FAM162A, MTDHP4, ENSG00000264431, AL137078.1, UBA1, ZNF25-DT, ENSG00000232931, ZC3H12D, TLE2, ENSG00000245552, BRAF, YWHAH, USP32, MS4A7, KCNMB4, AC005972.1, GJB6, AP000755.2, ANKRD13C,
ADCY10P1, MIR6763, HDGFL1, ENSG00000260735, TMEM179, IGLV3-19, KAT14, CDK5RAP2, ENSG00000257718, ENSG00000227080, GRIK3, RAB32, ENSG00000262560, SLC35E1, MED9, ZNF230, AL445190.1, ABTB2, ADAMTS6, MIR4309, ENSG00000226445, RBL1, TMEM245, STARD4, AC090409.1,
TNFSF13, RNU6-123P, LRP2, SCFD2, IRF2BP1, XDH, ENSG00000204352, SSTR3, TLE1, CCDC39-AS1, LZTR1, GNB3, ENSG00000241043, PIRAT1, CXCL3, ENSG00000257364, COL18A1, PNMA6E, AC022113.1, SRRT, CDIP1, CFAP418, ENSG00000246889, UBE2D3, CRIM1-DT,
SLC35B4, CDK19, SLC24A4, CLDN8, YIPF1, FRG1HP, IGHJ3, ENSG00000247381, PAOX, TMEM33, TRPS1, AC242426.2, FGF18, YDJC, AC005324.5, SMURF2, ENSG00000197214, SLAMF9, SAT2, DRC4, SCAANT1, ENSG00000260776, SYK, ZNF503, AC011498.1,
RNF103-CHMP3, CHRD, ENSG00000278736, AC116021.1, PRKAB1, STK39, TMEM128, ENSG00000249240, AP003385.3, RPL23, ENSG00000280104, ZNF536, ENSG00000229715, SRRM2, AL353771.1, TRPV1, THBS3, ENSG00000259630, TMEM163, CALR, LINC03102, LY6S-AS1, TACR1, ENSG00000272277, ENSG00000223741,
DLEU2, LINC02465, GALNT6, RNU6-1301P, ZNF677, TYSND1, MUC12-AS1, NOTCH2, TRPV3, PROCA1, MIR6777, YTHDF2, TRGV4, AC092800.1, ZNF766, ABCE1, LOC110467521, SLC35A5, MIR6127, TMEM187, ENSG00000255104, ZAR1L, HMGN1P17, ENSG00000223488, C19orf44,
CYP27A1, ARHGEF19-AS1, PIWIL4-AS1, MYO1H, ARHGAP6, ATP10D, SLC12A8, BPIFB4, PTBP1, ATAD2B, AC114803.1, ENSG00000227486, SRR, FOXG1, RNU1-91P, ZNF592, IPO11, ACTL7A, RMC1, C8orf44, UICLM, AC009063.1, MIDEAS-AS1, LINC00951, GPI,
GSX1, TPM3, KIAA1671, B4GALT4, HYMAI, MIR7974, MAHAC, TTC3, EEF1D, ENSG00000226553, GAPDH, ALG14, LINC00847, EID2B, ENSG00000231996, RNU1-2, SPMAP2, ENSG00000254616, AP006621.1, PRKCE, ZIC4, CHTOP, ENSG00000261054, ATG16L2, TEC,
ZNF251, HIKESHIP3, ENSG00000281873, DDX46, GPLD1, ENSG00000236216, ALS2, SIL1, KCNJ4, PHOX2A, NBEAL2, PSEN2, ERICH5, SFTA3, SOCS7, AC034102.6, ALDH4A1, PRAM1, MCM10, AC005906.2, AGAP5, STRADB, FGF19, NAPB, ZBTB1,
MKX, DMD, ENSG00000105793, MIR3913-1, FOXL2NB, XXYLT1, HMGN1, AL050343.2, NAGPA, TCF24, AC012574.1, SETD4, PSD4, PARVG, CMKLR2, HCFC2, PSMD6, KIFBP, TLCD3A, ZFP30, REC8, AC073263.2, AL121845.4, AC007879.4, NTRK3,
GATA6-AS1, SVIL-AS1, DPEP1, EEF1AKMT1, ENSG00000238058, ENSG00000254140, AC132872.2, VSNL1, NCBP2, ENSG00000236773, PATZ1, ENSG00000254367, NCAPD3, LOC102724877, ATN1, SUSD1, AC008735.1, ENSG00000279004, GGCT, SYCP1, KIF1C, ZP1, UBE2B, WNT3, BRD8,
PIN1-DT, RNASEH2B, FSTL3, BAIAP3, LOC100129422, AL583810.3, BTBD19, SYNRG, SOX7, RHCE, LOC102724178, DGKQ, STAM2, TTTY14, LINC01485, AC009831.3, GLRX5, AC135050.4, HECTD1, NEDD8-MDP1, ENSG00000277072, IGHV1-2, MACROH2A2, ENSG00000270929, MIR298,
DNAJA1, TATDN3, HNRNPD, AC093904.1, ADAMTS15, LOC124903667, SUGT1P3, PRRT2, LINC01990, ADRA1A, ADAM8, TMEM72-AS1, ENSG00000231240, CABP2, AC007250.1, MCMDC2, PUS3, AL050403.2, LY6G6D, ALX1, KCNJ6, DUOXA1, ZNF747-DT, HBA1, MYB,
AC011461.1, ENSG00000230492, ENSG00000228816, ENSG00000163602, ZNF585B, LINC03143, SIN3B, ZNF563, HMCN2, TAF1, FNDC5, LOC124906140, TAF5, TMEM105, HCN3, C10orf67, PCSK1, DCLRE1C, MED19, MIR548A3, OLFML2B, ITPKA, GNA15, TMEM41A, AL035250.2,
PDCD6IPP2, AL583722.2, TBL2, CTDNEP1, TMEM65, MIR31HG, KIAA0319, MANBAL, CASP2, FLVCR2, SERPINB1, MRPS26, FAF1, AL445645.1, RSAD2, WDR12, COL6A1, NUP54, ENSG00000251668, HLA-DMB, ENSG00000279407, PSMD5, AL513320.1, ENSG00000259192, RNF14P3,
AGT, TDRKH, RPL4P1, ENSG00000227018, CERKL, ENSG00000234177, MT1JP, ENSG00000144455, GART, AC093915.1, ENSG00000262001, MYO19, TMEM135, AC018607.1, PLPP6, MTERF4, ENSG00000258399, KLRG2, SMIM35, R3HDM1, PRPS1, LINC02328, CASP1, NFAM1, ENSG00000223657,
ARF3, SLC13A3, INSM2, GTF3C1, KARS1, ATP5MK, ENSG00000226472, LURAP1, COPB2-DT, UNC5C, BUB1, H2AZ2, UBE4B, RNU5E-1, CDH2, SNX29, AKTIP, YJU2, AC010761.5, APBA1, ADARB1, ENSG00000270149, ZKSCAN2-DT, LINC01783, ENSG00000197943,
RHPN1-AS1, SEMA6A-AS1, NPM1, AC109462.3, PLA2G4F, TRPM1, HLA-G, ENSG00000224128, CPSF3, EBI3, YIPF7, YAF2, CHRM3, RN7SKP114, HPD, ITM2B, FAM149A, ENSG00000224448, KIF18B, CSNK1A1, SYTL1, TDG, TK2, DARS1-AS1, SNX18,
REEP6, ZNF627, BCL2L2, LOC101929297, HBAP1, AC090510.2, PPM1D, HM13-AS1, CACTIN-AS1, EIF3L, ENSG00000232320, ZNF445, SPEG, ENSG00000230098, FGFR4, ENSG00000229020, TEX22, YPEL2, ENSG00000228702, RNF182, PNMA5, TAL1, LONRF3, BSX, PURG,
MIR4418, MAP2K7, ACKR3, IGHD3-9, LYPD4, ENSG00000241889, MAL, PAPOLG, LINC02987, AC005606.2, CHFR, PFKP, RPL18AP4, SCYL1, EXOSC4, RPS27A, SDS, CCNQ, TRAPPC9, AL162412.1, EHMT1, FMC1-LUC7L2, TMEM165, EGR1, AC009720.1,
RNA5SP519, ENSG00000253483, TSPOAP1-AS1, MRPL28, ENSG00000254320, EME2, KDM4B, GTF2F2, C10orf55, LRSAM1, ENSG00000202093, AP001432.1, HNRNPLL, SOHLH2, SIPA1, CARF, IFT80, ENSG00000278041, TMC7, KIF13A, NOC2LP1, AMDHD2, SP110, TMOD4, ENSG00000279026,
AC008572.1, C14orf39, BIRC3, AC134682.1, ENSG00000235438, AL117332.1, ENSG00000254607, GLUL, OR2W1-AS1, ENSG00000232736, SLC36A4, ENSG00000243304, ZNF407-AS1, AL355303.1, CDC23, AL138831.2, LAYN, ENSG00000253569, RPL34P17, GIMAP1, NRIP3, CCNYL2, AC006441.4, TRAJ32, RFX1,
FOS, ACO2, PTPN21, ARL6IP5, LINC02068, ENSG00000213228, LIMK1, CEP72, ZNF8-DT, PRKD3, CHCHD2, ENSG00000228572, SLC8A2, AL807757.1, ENSG00000258665, LZTFL1, ENSG00000229048, TNFRSF11A, SLC38A2, SNRPD1, ENSG00000279114, TRIM28, SPAG6, FTH1P29, RAF1,
ENSG00000279164, RTN4IP1, LOC124902923, AC012615.1, EHD3, GUCY1A1, FKBP8, CHRNB1, ENSG00000265028, SMTNL2, AC021594.2, LINC02724, LOC100996660, ENSG00000273106, MIR219A2HG, ENSG00000268614, RPL24, PVRIG, PM20D1, GTPBP4, ARRDC2, ATPSCKMT, SHISA5, MED22, SLC39A14,
PET100, ANKRD36, RIOK2, COBL, LEF1, ENSG00000259685, ALKBH6, RIT1, ENSG00000233246, IGLV2-18, LINC01447, MYO3B-AS1, MRC2, RAD21, BCAR3, ENSG00000232983, ENSG00000227198, COX6A1, LOC645967, KCNK9, ATF4, HACD3, ENSG00000270919, FBXW11, SYCE2,
TIMM17B, TMEM117, RPS21P6, ENSG00000228956, MZT2A, FTSJ1, TP53BP1, GEMIN7, PRKCZ-AS1, VRK1, RN7SL443P, HTRA1, LINC01558, RSRP1, ZNF335, LINC01888, ENSG00000224078, PDXDC2P-NPIPB14P, NDUFS7, ZIK1, PFN3, MCFD2, ENSG00000144785, MZF1, ZBTB37,
HRK, TRIM6-TRIM34, GLOD5, STT3A-AS1, ARK2N, LINC01257, TAF4, NOP10, WDR45B, AC008280.3, R3HDM2-DT, MARCHF6-DT, TET2, FOSB, GALNT2, MAP3K9, XPO7, ENSG00000249808, FBXL18, ENSG00000215878, GPR107, ZNF226, SCPEP1, LYPD1, PRPF39,
DERL1, SLC9A9, ENSG00000258052, ENSG00000237021, ENSG00000275038, SRRM1, ELP2, VPS26A, CFAP91, WBP2NL, TXLNG, NRSN2, ELOVL5, RNA5SP393, SNX9, ENSG00000273331, ENSG00000217862, RASAL1, ENSG00000232912, ST13, ENSG00000258507, STARD10, ZNF784, STX18, DCTN4,
ENSG00000279853, HERC5, TMEM183BP, PRKACA, LINC02219, RTL8C, SRGAP2, ERG, TMEM177, AC004542.1, LCOR, LRRIQ3, ENSG00000279259, RPS2P8, ENSG00000187695, SMASR, LOC100133225, ENSG00000164393, PRELID3B, PAQR4, ARNT, ENSG00000267768, FTH1, H2BC26, MOCOS,
ATAT1, POLRMT, ZNF816, CYP3A7, DIRC3, ENSG00000261553, ZNF367, ENSG00000223403, PHF20L1, TENM1, CEP78, GUSBP2, MED17, PPP1R1AP1, LINC02140, MRGPRF, WDR35, ENSG00000258982, ZNF225-AS1, MT-TL1, SMG1P5, TRIM72, ADPGK-AS1, ENSG00000276859, ENSG00000248173,
ST8SIA1, PIERCE1, LOC124900237, IMMP1LP3, POMT2, TRA2B, AP003306.2, ENSG00000271443, CUL5, ZNG1E, PNMA8B, PTPDC1, ABITRAM, GCNT2, ZNF585A, CRYZL1, ELMOD1, OBSCN, ENSG00000227766, SLC61A1, LOC105370047, SLC12A4, FAIM, ENSG00000264545, KCTD11,
ARHGAP1, ACTR6, LRRC8C, HM13, AC012322.1, HDGFL3, CA7, FBXL12, ENSG00000267986, SH2D5, ENSG00000230525, QPCTL, EMC1-AS1, EIF2S2, DCLK3, WSB1, AGR2, TIMM50, ENSG00000241621, AC137590.2, GORASP1, PRADX, HDAC11-AS1, PAIP1, SMIM20,
ENSG00000272853, INPP5D, STOX2, PDSS2, TOMM20, LINC02481, ENSG00000282933, BHLHE40-AS1, ENSG00000186854, PPARGC1B, SH2B2, HDLBP, ENSG00000231699, ENSG00000267375, MMP25, CMTM3, EEF1G, PLEKHH2, PCDH8, CD300LB, ETV4, ARF5, GRK5, ARL1, MIR194-2HG,
MTREX, DDIT4-AS1, AC109471.1, TRAF6, ENSG00000259425, ENSG00000229485, GZF1, MCM3AP, ENSG00000176243, POLR1A, KSR2, CDK10, PTPN2, MIR4632, SPPL3, ENSG00000260493, AC091887.1, FBXW9, DENND1A, AL359232.1, PTGR3, LOC196469, LAX1, TMEM91, FBXO4,
EMSY-DT, DRC5, PIN1, PGAM2, FAM169BP, AC079305.3, GABRA4, SPINT2, NDUFA7, ZNF738, GATD1, HCFC1R1, ARHGAP23, CBLN2, RTF1, RGMB, EMILIN2, AC040914.1, PLXDC1, HMGB3P22, ENPP4, LTA4H, CRTC1, PDE1C, ENSG00000271581,
SLC24A1, LOC100421257, RNA5SP452, ENSG00000270706, TEDC2-AS1, ENSG00000237301, PABPC4, SURF4, ELAVL2, ENSG00000279396, LOC100507250, SYT5, AC114341.1, ZNF564, LINC01885, CD82, SLC27A1, SLC6A15, ENSG00000224916, TCF20, AC126177.3, CREB3L2, AL355075.4, MIR4324, STBD1,
YJU2B, ENSG00000234595, IGHV4-34, BRINP3-DT, AC145207.1, PAQR9-AS1, FAM133A, SAYSD1, FRMD8, MIR6880, IL17RC, COL23A1, ENSG00000228801, LOC392787, HIP1, PDLIM3, ENSG00000249888, SMIM7, C5orf24, RN7SL440P, VSTM2B-DT, RIOK1, AC092069.1, MGST1, LOC100287290,
UNC5CL, RN7SL181P, HOTAIR, LRRC61, ENSG00000267239, RAMP1, ARPIN-AP3S2, PHLDA3, LIPA, SRC, ENSG00000250195, NR1D1, CTSO, ADCY6-DT, UNC93B1, CALCP, PPT2-EGFL8, LINC00954, SNHG17, ENSG00000272822, CHRND, AC142472.1, ENSG00000263873, GPAT3, ENSG00000206120,
HSPA14, LARP4, SARNP, RAB12, AC026336.3, ENSG00000228986, NAXD, AC015712.1, AC005523.1, ROBO4, USP6NL-AS1, ENSG00000250980, AZI2, SPCS3, ENSG00000215881, ENSG00000100101, FPGS, PDE1B, LINC00385, AL136360.2, BCDIN3D, PRR23B, EIF5A, SRD5A3, COX5B,
ADCK2, AC092354.1, CARM1, TXNIP, AL645608.5, ELFN1-AS1, DGKG, DMAP1, TMEM170A, DENND6A, CHST8, UST, ENSG00000250979, TRBJ1-4, RPS13, PDE4D, CMBL, ENSG00000203307, SLC22A4, ENSG00000260430, LDLR, HOXB2, C1orf21, CEP83, ZDHHC19,
SMC2, ENSG00000260382, NKAPP1, ENSG00000269547, C16orf95-DT, ENSG00000249485, IFRD1, RN7SL633P, NAPRT, ENSG00000233537, CCDC9, ADD2, PTMAP5, ENSG00000230385, CDIPT, ENSG00000263620, PYCR1, AC139100.2, MIR6780A, ANXA6, CAD, NET1, ENSG00000215146, DMKN, RPL11P2
